ZNF43 (zinc finger protein 43)
Homo sapiens, ChEA3 tissue library, circulatory

Content: genes co-expressed with the factor in samples of this tissue

Co-expressed genes (300):
ZNF254, ZFP14, ZNF793, ZNF708, ZNF33A, RPS6KA5, ZNF652, PAPOLG, FAM221A, ZNF506, INO80D, ZNF430, ATRX, RFX3, TNRC6B, ZNF431, LCOR, ZNF383, ZNF483, ZNF8, SGK3, AP4S1, ZNF791, ARID2, SLFN12L,
QTMAN, MED28, C4orf36, ZNF345, ZNF518A, SAG, AGO3, ATF7IP, ZNF107, BRD10, ZNF675, HLA-DQA1, MBTD1, ZNF347, MGAT4C, ZBTB20, EPB41L4A, BAZ2B, ZNF253, SFT2D2, RP5-1000K24.2, ZNF891, ZNF554, C12orf76, CATSPER2,
RP11-33B1.1, PTBP2, HYCC2, ZNF37BP, ZNF546, MTO1, SLC14A2, EYS, ZFP82, SLC27A5, ZBTB10, ZNF100, CCDC7, KIR3DX1, ZNF660, SPN, KANSL1L, BRWD3, USF3, SOS2, ZNF713, SCAF11, TRIM52, NRDE2, ZNF224,
ERO1B, ZNF493, CFAP92, N4BP2, ARIH1, AUTS2, ABCA5, PDE6A, PGBD2, ZKSCAN3, GALR1, ZNF440, BBIP1, ARHGAP15, CD302, PHIP, ODF2L, BPTF, TUT4, ZNF445, GRAMD4P3, TMEM236, EPM2AIP1, ZNF70, RSBN1,
SACK1F, ZBTB44, SREK1, CCDC30, PRDM7, CHRNA7, ZNF680, ZNF519, DMAC2L, N4BP2L2, CENPC, RNF125, GLB1L3, ZNF562, USP49, C5AR2, CCNT2, ZNF292, PIAS2, MTRFR, TRIM13, KRABD5, REL, ZNF714, SPATA6L,
ZNF566, RP11-1023L17.1, RASEF, ZNF283, MSL2, C2orf92, OPHN1, NFAT5, KLF8, ZNF611, ZNF382, CASD1, C15orf40, ZNF556, NIBAN3, METTL21A, GABPB2, RP11-153M7.3, ZNF774, ARID4A, SMIM8, STARD9, ZNF83, POU2F1, CHRM5,
MCF2L2, NOS1, ZNF101, SYT15, ABRAXAS1, CNKSR3, FAM241A, RP11-307A17.2, SYNE2, LPAR6, LRIG2, KLRD1, ZNF665, CTD-2554C21.2, ZNF587, ZNF280D, GNAL, POU5F2, KPNA5, SIDT1, FAM227A, KANSL1, FBXL20, CA5B, ACSM2B,
CDKL5, ZBTB25, CYB5R5, GPR82, GADL1, UBN2, ZNF850, ZC3H12D, ALG13, AEBP2, ZNF486, ZNF273, SPINK9, ZNF91, CCDC125, DBT, TMC2, AC009060.1, PCDHA4, RBM41, ARID1B, KAT2B, BLOC1S6, SYCP3, SFXN2,
ATAD2B, NFIB, CFLAR, TMEM213, DLEU1, AK9, DNAJB14, RPAP2, ZNF527, NFIA, IYD, SENP6, TCF23, GCSAML, NCOR1, GPATCH2L, SLC35A3, MDM4, PDS5B, ZNF529, ELK4, SATB1, GYG2P1, FOXP1, CATSPERG,
ELF2, ASB3, HELB, ITK, TRAPPC3L, OLA1P3, SLC35E3, C6orf163, ZNF141, ZNF765, ACSBG1, SLC71A3P, NCOA1, ZNF37A, NPAT, TPRXL, SMAD4, FCHO2, HTN1, FOXP2, RC3H1, ATXN3, MMS22L, ACBD7, SUZ12P1,
LRRC57, KIAA0825, ZNF644, CTD-2311M21.2, AKAP9, CCDC200, TMEM212, SCAI, NOPCHAP1, ZNF571, SMAD2, AC073333.1, FGF13, DRC8, KMT2E, CREBRF, ZC3H6, ADGRG2, MIPOL1, ZNF555, RHD, CYSLTR1, CLK4, PHC3, MPP7,
NHLRC2, ZNF678, CMKLR1, XIAP, MRPL42, TMEM170A, ALG10B, TRMT9B, ZNF674, B3GAT1, RORA, JMJD1C, IL15, RALGAPA1, NPIPB4, ORC4, PIAS1, STXBP4, EIF4E3, CCDC171, FGD2, RNPC3, SPIB, CTC-281F24.3, PRRG4
